# regulation of myotube differentiation

Organism: Rattus norvegicus
Source: Gene Ontology annotations
Aspect: biological process
Evidence codes: IEA electronic annotation; ISO sequence orthology; ISS sequence or structural similarity

Any process that modulates the frequency, rate or extent of myotube differentiation. Myotube differentiation is the process in which a relatively unspecialized cell acquires specialized features of a myotube cell. Myotubes are multinucleated cells that are formed when proliferating myoblasts exit the cell cycle, differentiate and fuse.

Genes annotated directly (2):
- Sik1 (salt-inducible kinase 1): involved in, ISS; IEA; ISO
- Fbxo22 (F-box protein 22): acts upstream of or within, ISO

Genes annotated directly: involved in, ISO (4):
Rbm24, Hdac5, Rbm38, Dmpk

Further genes annotated to more specific terms (40):
- Actn3 (actinin alpha 3)
- Ankrd2 (ankyrin repeat domain 2)
- Atp11a (ATPase phospholipid transporting 11A)
- Bcl2 (BCL2, apoptosis regulator)
- Bdnf (brain-derived neurotrophic factor)
- Bhlha15 (basic helix-loop-helix family, member a15)
- Bhlhe41 (basic helix-loop-helix family, member e41)
- Cav3 (caveolin 3)
- Ccn3 (cellular communication network factor 3)
- Csf1r (colony stimulating factor 1 receptor)
- Csrp3 (cysteine and glycine rich protein 3)
- Cyp26b1 (cytochrome P450, family 26, subfamily b, polypeptide 1)
- Daxx (death-domain associated protein)
- Hdac4 (histone deacetylase 4)
- Hdac9 (histone deacetylase 9)
- Lmod3 (leiomodin 3)
- Maml1 (mastermind-like transcriptional coactivator 1)
- Mamstr (MEF2 activating motif and SAP domain containing transcriptional regulator)
- Mapk14 (mitogen activated protein kinase 14)
- Mmp14 (matrix metallopeptidase 14)
- Mtor (mechanistic target of rapamycin kinase)
- Myf5 (myogenic factor 5)
- Myf6 (myogenic factor 6)
- Myocd (myocardin)
- Myod1 (myogenic differentiation 1)
- Myog (myogenin)
- Neu2 (neuraminidase 2)
- Nkx2-5 (NK2 homeobox 5)
- Nln (neurolysin)
- Notch1 (notch receptor 1)
- Piezo1 (piezo-type mechanosensitive ion channel component 1)
- Plpp7 (phospholipid phosphatase 7 (inactive))
- Rpl3l (ribosomal protein L3-like)
- Shox2 (SHOX homeobox 2)
- Smyd1 (SET and MYND domain containing 1)
- Tbx1 (T-box transcription factor 1)
- Thra (thyroid hormone receptor alpha)
- Tmem119 (transmembrane protein 119)
- Trim72 (tripartite motif containing 72)
- Xbp1 (X-box binding protein 1)

Identifier: GO:0010830
Parent terms: is a regulation of striated muscle cell differentiation
Regulates: regulates myotube differentiation
Child terms with annotated genes: positive regulation of myotube differentiation (16); negative regulation of myotube differentiation (17); regulation of skeletal muscle fiber development (12); regulation of skeletal muscle fiber differentiation (4)
